Compounds and their targets, DrugCentral
Organism: Salmonella newport

aztreonam: Efflux transporter; SugE (sugE; pIC50 8.22; transporter)
cloxacillin: Efflux transporter; SugE (sugE; pIC50 8.4; transporter)
